Gene set: Scleromyxedema
Species: Homo sapiens
Database: Enrichr library Rare Diseases AutoRIF ARCHS4 Predictions
Set type: genes associated with a disease
Resource: https://amp.pharm.mssm.edu/geneshot/

Genes (200):
ACP5 ADA2 ADAM8 ADGRE2 ADORA2A AMPD3 ANXA11 AOAH AP5B1 APOBR ARAP1 ARHGAP30 ARHGAP31 ARPC1B ARRB2 BCL3 C1QA C1QC C3AR1 C5AR1 CAPG CAPZB CCR1 CCR5 CCRL2
CD14 CD163 CD4 CD53 CD68 CD84 CEBPB CMKLR1 CREG1 CSF1R CTSB CTSD CTSS CTSZ CXCL16 CXCL3 CYBA CYBB CYTH1 CYTH4 DHX58 DRAM1 EFHD2 EHD1 ELF4
EMILIN2 FCER1G FCGRT FERMT3 FGR FLVCR2 FMNL1 FPR3 FTL GBP2 GLIPR2 GM2A GMIP GNAI2 GPR84 GPSM3 GRAMD1A GRN HCK HCLS1 HK3 HLA-A HLA-B HLA-E ICAM1
IFI30 IFNGR2 IL10RA IL17RA IL1RN IRF5 ITGAM ITGAX KCNQ1 LACTB LAMP1 LAPTM5 LCP1 LCP2 LGALS9 LGMN LHFPL2 LILRA6 LILRB1 LILRB2 LILRB3 LILRB4 LILRB5 LITAF LRRC25
LSP1 LYN MAN2B1 MAP2K3 MAPKAPK2 METRNL MGAT1 MMP19 MMP9 MOB3C MPEG1 MSC MYD88 MYO1G MYO9B NCF2 NCF4 NCKAP1L NFKB1 NFKB2 NFKBIE NINJ1 NOD2 NPC2 NPL
NRROS OGFR OSCAR PARP12 PFKFB3 PIK3AP1 PIK3R5 PILRA PLAUR PLCB2 PLEKHO1 PLEKHO2 PPM1M PPP1R18 PRKCD PSAP PTAFR PTPN6 PTPRE RAB7B RAPGEF1 RASSF5 RELB RHOG RIN3
RNF19B RPS6KA1 SBNO2 SH3BP1 SIGLEC1 SIGLEC9 SIRPA SLAMF8 SLC15A3 SLC2A6 SLC43A2 SLC7A7 SLC8B1 SPHK1 SPI1 SQOR STAB1 STAT5A STAT6 STK40 STX11 STXBP2 TAP1 TBXAS1 TCIRG1
THEMIS2 TICAM1 TLR2 TLR8 TMBIM1 TMEM127 TNFAIP2 TNFRSF14 TNFRSF1B TNFSF13 TNIP1 TOM1 TPP1 TRAF1 TRPV2 TYMP TYROBP UNC93B1 VASP VAV1 VSIG4 WAS ZC3H12A ZNFX1 ZYX
